FOXO4 (forkhead box O4)
Homo sapiens, ChEA3 tissue library, heart

Content: genes co-expressed with the factor in samples of this tissue

Co-expressed genes (300):
FBXW4, NFE2L1, MEF2D, ST3GAL3, RSAD1, DUSP22, THRA, ZER1, TNIP1, ILRUN, DMAC2, TBC1D17, BCL2L2, NDUFS2, USF2, SIRT3, AMIGO1, DYNLL2, MDH2, ECHS1, DENND4B, EEF1A2, LRRC20, ACSS2, IVD,
BCL7B, MRPL38, MAF1, PEBP1, SDHA, C6orf136, ZNF768, CRAT, NUDT16, NFS1, DELE1, PNPLA2, TMEM127, ARMH3, BSG, SLC25A11, EIF2B5, DCAF8, IDH3G, C3orf18, MRPS18B, TMEM109, DLST, TRIM54, HAX1,
ANAPC16, PRKACA, UBE2D4, CNBP, EEFSEC, SNAPIN, GYG1, GYS1, BCS1L, PROB1, ARAF, TOM1, ACOT8, GLYR1, MRPL16, SIRT2, MRPL34, PTP4A3, TOMM40L, ZNF865, POMGNT2, CBX7, VAMP2, UBE2QL1, RILPL1,
ADSS1, NDUFB10, KCTD2, HIBADH, PTGES2, EPS15L1, BLCAP, FAM50B, SLC25A42, NATD1, ASB8, MIGA2, MOAP1, DNAJC11, COX10, COQ6, FBXW5, THAP4, MLX, SLC25A28, UBL4A, TEF, ARHGAP27, CHCHD4, PMPCA,
KCNJ11, PIGT, ACO2, TMEM143, SLC35A4, FXN, CYC1, ATPAF1, FXR2, PLPP7, TMEM205, COQ8A, LYNX1, SERPINB6, KCNQ4, PDHA1, CKM, SGCA, RILP, CNNM4, SPG7, SDHB, CLYBL, CRY2, VDAC1,
CES2, ZNF784, CLUH, GOT2, VEGFB, SYNPO, URGCP, IPO13, TMEM120A, NDUFA10, DTNBP1, NDUFS8, ASB10, CAND2, ISCA1, HSPB8, BABAM2, MARCHF2, PREB, GOT1, SLC25A4, PCMT1, MYH14, ACAD8, NDUFB11,
CMC4, LDHD, ARHGEF10L, PLPBP, SH3RF2, PPP1R13L, BCKDK, SUCLG1, HARS2, RPL3L, HDAC11, MACROD1, ACTR1B, ZBTB47, FXYD1, EIF3K, FLOT1, SPATA24, TBC1D25, MSRA, SLC6A8, TCAP, POLR3GL, ECI2, ZNF853,
MED25, AKAP1, DNAJA3, SMG5, GORASP1, SPRYD3, USP2, PDK2, COX4I1, NAXD, IDH2, GSK3A, HINT2, TMEM203, ASB13, INTS11, RP5-1187M17.10, MRPL24, CYTH1, RASSF4, PARVB, TOB2, MTFR1L, FIZ1, CUEDC1,
NDUFC1, RAB6B, MRPS18A, DNPEP, AUH, NDUFA8, BCAT2, FN3K, CHCHD3, TLE5, UBE2G2, RNF5, CDK18, EZH1, CPT1B, NDUFB9, PHF1, TARS2, RGL2, SDR39U1, HADHA, ZHX2, PCBD1, DBNDD2, NDUFAF1,
ADI1, AP3S2, TAFAZZIN, ATP5MC2, C1orf115, INPP5J, DUSP3, HHATL, SYNPO2L, DUSP26, INPP5K, COPS5, UQCRFS1, MCRS1, ECSIT, WFS1, NDUFB8, HADHB, GNG7, GYPC, KIF1C, GTF3A, CCDC9B, NR1H2, ATP5PO,
KLHL38, DCXR, SYPL2, ULK3, CASKIN2, ACSS1, ADPRH, TFEB, SNN, NOP9, GPRC5B, GPKOW, PACSIN3, ANKH, TMEM201, ECH1, MAP2K7, ZNF358, TRAK1, PHYH, RPP25L, SLC27A1, EPN2, FAHD2B, AQP1,
UQCRC2, PEX19, SPSB3, OGDH, OXA1L, VPS4A, HMGCL, EIF1B, COX14, SGCG, PDHB, MAP2K5, TIMMDC1, SEMA6C, ERCC1, WDR45, HSPB7, CDK11B, PGM5, MYPOP, COX6A2, ACOT2, ACADS, CKMT2, PEBP4
